Organism: Mus musculus
Source: miEAA, GO Annotations indirect mature

microRNAs (26):
mmu-miR-674-5p mmu-miR-509-5p mmu-miR-3089-5p mmu-miR-3082-5p mmu-miR-204-5p mmu-miR-10b-5p mmu-miR-329-3p mmu-miR-3473d mmu-miR-665-3p mmu-miR-10a-5p mmu-miR-709 mmu-miR-5135 mmu-miR-706 mmu-miR-717 mmu-miR-339-5p mmu-miR-1195 mmu-miR-290a-5p mmu-miR-3097-3p mmu-miR-804 mmu-miR-759 mmu-miR-298-5p mmu-miR-292a-5p mmu-miR-139-5p mmu-miR-211-5p mmu-miR-362-3p
mmu-miR-343

microRNA set: polyadenylation-dependent snoRNA 3'-end processing (GO:0071051)
